Organism: Homo sapiens
Source: Enrichr library DisGeNET
Set type: genes associated with a disease
Resource: https://www.disgenet.org

Genes (10):
- CACNA1D (calcium voltage-gated channel subunit alpha1 D)
- CALR (calreticulin)
- CPB2 (carboxypeptidase B2)
- JAK2 (Janus kinase 2)
- MTHFR (methylenetetrahydrofolate reductase)
- NAA10 (N-alpha-acetyltransferase 10, NatA catalytic subunit)
- NPPC (natriuretic peptide C)
- PRH2 (proline rich protein HaeIII subfamily 2)
- SCN5A (sodium voltage-gated channel alpha subunit 5)
- SERPINC1 (serpin family C member 1)

Gene list: Supraventricular tachycardia
